Organism: Escherichia coli K-12
Source: Gene Ontology annotations
Aspect: biological process
Evidence codes: EXP inferred from experiment; IBA biological aspect of ancestor; IDA direct assay; IEA electronic annotation; IMP mutant phenotype; NAS non-traceable author statement; RCA reviewed computational analysis

Genes annotated directly (10):
- pitA (metal phosphate:H(+) symporter PitA): acts upstream of or within, IMP PMID:6998957 | involved in, IBA
- glpT (sn-glycerol 3-phosphate:phosphate antiporter): involved in, IBA
- uhpT (hexose-6-phosphate:phosphate antiporter): involved in, IBA
- yjbB (putative inorganic phosphate export protein YjbB): acts upstream of or within, IMP PMID:21488939; RCA PMID:21488939
- pstA (phosphate ABC transporter membrane subunit PstA): acts upstream of or within, IMP PMID:2896188; IDA PMID:3881386 | involved in, NAS PMID:3881386; IEA; IBA
- pstS (phosphate ABC transporter periplasmic binding protein): involved in, NAS PMID:3881386; IEA
- uhpC (inner membrane protein sensing glucose-6-phosphate): involved in, IBA
- pstC (phosphate ABC transporter membrane subunit PstC): acts upstream of or within, IMP PMID:2646285 | involved in, NAS PMID:3881386; IBA
- pitB (metal phosphate:H(+) symporter PitB): acts upstream of or within, EXP PMID:11489853; IMP PMID:11489853 | involved in, IBA
- pstB (phosphate ABC transporter ATP binding subunit): acts upstream of or within, IMP PMID:2646285; IDA PMID:3881386 | involved in, NAS PMID:3881386; IEA; IBA

Complexes and other annotated entities (1):
- Phosphate ABC transporter complex: involved in, NAS PMID:3881386

GO term: phosphate ion transmembrane transport
The process in which a phosphate is transported across a membrane.
Identifier: GO:0035435
Synonyms: phosphate ion membrane transport
Parent terms: is a phosphate ion transport; is a transmembrane transport
